Disease: retinitis pigmentosa 103
Species: Homo sapiens
Database: Alliance of Genome Resources disease annotations
Description: A retinitis pigmentosa that is charaterized by onset of night blindness and/or loss of peripheral vision in adolescence and that has material basis in heterozygous mutation in the RNU6-1 gene on chromosome 15q23.
Identifier: DOID:0051094
Parent terms: is a autosomal dominant disease; is a retinitis pigmentosa
Evidence codes: IAGP association of genotype and phenotype

Associated genes (1):
- RNU6-1 (RNA, U6 small nuclear 1): implicated, IAGP
